# peptide-N4-(N-acetyl-beta-glucosaminyl)asparagine amidase activity

Organism: Macaca mulatta
Source: Gene Ontology annotations
Aspect: molecular function
Evidence codes: IBA biological aspect of ancestor; IEA electronic annotation

Catalysis of the reaction: 4-N-(N-acetyl-D-glucosaminyl)-protein + H2O = N-acetyl-beta-D-glucosaminylamine + peptide L-aspartate. This reaction is the hydrolysis of an N4-(acetyl-beta-D-glucosaminyl)asparagine residue in which the N-acetyl-D-glucosamine residue may be further glycosylated, to yield a (substituted) N-acetyl-beta-D-glucosaminylamine and the peptide containing an aspartic residue.

Genes annotated directly (1):
- NGLY1 (N-glycanase 1): enables, IBA; IEA

Identifier: GO:0000224
Synonyms: PNGase
Parent terms: is a hydrolase activity, acting on carbon-nitrogen (but not peptide) bonds, in linear amides
